positive regulation of B cell differentiation
Homo sapiens, Harmonizome dataset GO Biological Process Annotations 2025

Any process that activates or increases the frequency, rate or extent of B cell differentiation. (Gene Ontology, GO_0045579)

Link: http://amigo.geneontology.org/amigo/term/GO:0045579
Set type: biological process
Association: gene-biological process associations from curated gene annotations
Measurement: association by literature curation

Genes (12):
NCKAP1L, DDRGK1, MMP14, PPP2R3C, IL10, BTK, XBP1, SYK, SPI1, CD27, INPP5D, IL2
